negative regulation of mitochondrial electron transport, NADH to ubiquinone
Rattus norvegicus, Gene Ontology annotations

Any process that stops, prevents or reduces the frequency, rate or extent of mitochondrial electron transport, NADH to ubiquinone.

Identifier: GO:1902957
Synonyms: down regulation of mitochondrial electron transport, NADH to ubiquinone; down regulation of oxidative phosphorylation, NADH to ubiquinone; down-regulation of mitochondrial electron transport, NADH to ubiquinone; down-regulation of oxidative phosphorylation, NADH to ubiquinone; downregulation of mitochondrial electron transport, NADH to ubiquinone; downregulation of oxidative phosphorylation, NADH to ubiquinone
Parent terms: is a regulation of mitochondrial electron transport, NADH to ubiquinone; is a negative regulation of mitochondrial ATP synthesis coupled electron transport
Regulates: negatively regulates mitochondrial electron transport, NADH to ubiquinone
Aspect: biological process
Evidence codes: IEA electronic annotation; ISO sequence orthology

Genes annotated directly (4):
- Dnajc15 (DnaJ heat shock protein family (Hsp40) member C15): acts upstream of or within, ISO
- Coxfa4l2 (cytochrome c oxidase hypoxia associated subunit FA4L2): involved in, IEA; ISO
- Mir210 (microRNA 210): involved in, ISO
- Fmc1 (formation of mitochondrial complex V assembly factor 1): acts upstream of or within, ISO
